Relations of Homo sapiens CCL15 in curated interaction databases, through Pathway Commons

CCL15 interacts with BLK (BioGRID) [PMID 33961781]; CCL2 (IntAct/BioGRID) [PMID 28381538]; CCR1 (DIP/HPRD) [PMID 9346309]; CCR3 (DIP/HPRD) [PMID 9346309]; COL6A1 (BioGRID) [PMID 33961781]; HNF4A (BIND) [PMID 14988562]; MLYCD (BioGRID) [PMID 33961781]; TLNRD1 (BioGRID) [PMID 33961781]; WDR45B (BioGRID) [PMID 33961781].